hexose biosynthetic process
Bos taurus, Gene Ontology annotations

The chemical reactions and pathways resulting in the formation of hexose, any monosaccharide with a chain of six carbon atoms in the molecule.

Identifier: GO:0019319
Synonyms: hexose anabolism; hexose biosynthesis; hexose formation; hexose synthesis
Parent terms: is a hexose metabolic process; is a monosaccharide biosynthetic process
Child terms with annotated genes: gluconeogenesis (22); fructose biosynthetic process (1)
Aspect: biological process
Evidence codes: IBA biological aspect of ancestor; IEA electronic annotation

Genes annotated directly (1):
- CHST15 (carbohydrate sulfotransferase 15): involved in, IBA; IEA

Further genes annotated to more specific terms (23):
- SORD (sorbitol dehydrogenase)
- PC (pyruvate carboxylase)
- G6PC1 (glucose-6-phosphatase catalytic subunit 1)
- GPD1 (glycerol-3-phosphate dehydrogenase 1)
- SLC25A13 (solute carrier family 25 member 13)
- MDH2 (malate dehydrogenase 2)
- ALDOB (aldolase, fructose-bisphosphate B)
- SLC25A11 (solute carrier family 25 member 11)
- PPARGC1A (PPARG coactivator 1 alpha)
- PCK1 (phosphoenolpyruvate carboxykinase 1)
- GPI (glucose-6-phosphate isomerase)
- PGK1 (phosphoglycerate kinase 1)
- G6PC2 (glucose-6-phosphatase catalytic subunit 2)
- FBP2 (fructose-bisphosphatase 2)
- PGAM1 (phosphoglycerate mutase 1)
- TPI1 (triosephosphate isomerase 1)
- CRY1 (cryptochrome circadian regulator 1)
- G6PC3 (glucose-6-phosphatase catalytic subunit 3)
- CRTC2 (CREB regulated transcription coactivator 2)
- PCK2 (phosphoenolpyruvate carboxykinase 2, mitochondrial)
- FBP1 (fructose-bisphosphatase 1)
- GOT1 (glutamic-oxaloacetic transaminase 1)
- SDS (serine dehydratase)
